Abolished vibration sense
Homo sapiens, Human Phenotype Ontology gene annotations

A complete loss of the ability to perceive vibration.

Identifier: HP:0006944
Synonyms: Apallesthesia
Parent terms: is a Impaired vibratory sensation

Genes with this phenotype in their diseases (5):
- SLC12A6 (solute carrier family 12 member 6): Charcot-Marie-Tooth disease, axonal, IIa 2II (OMIM:620068, 1/3)
- PNPT1 (polyribonucleotide nucleotidyltransferase 1): spinocerebellar ataxia type 25 (OMIM:608703, 4/5)
- DDHD1 (DDHD domain containing 1): Autosomal recessive spastic paraplegia type 28 (ORPHA:101008, frequent)
- VCP (valosin containing protein): Autosomal dominant Charcot-Marie-Tooth disease type 2Y (ORPHA:435387, occasional)
- RAB3A (RAB3A, member RAS oncogene family): Spinocerebellar ataxia 52 (OMIM:621535, 1/1)
